Transcription factor: ZNF444 (zinc finger protein 444)
Species: Homo sapiens
Database: ChEA3, Enrichr query co-occurrence library
Content: the 300 genes that most often appear with the factor in gene lists submitted for enrichment analysis

Co-occurring genes (297):
NCOA3 HOOK2 BHLHE40 JUND PKN1 ITM2C NCOR2 ZNF580 LRIG1 PXDN GDF15 HHAT MRPS12 ZNF787 H2AX EGR1 NR2F6 ZNF579 PAK4 PTP4A3 MRPL41 PIGQ DDIT4 SRCAP EPN1
PRNP PTMS GNPDA1 DNPEP HMGA1 HSPB1 IRF2BP1 SCAND1 ID1 JUN ZNF358 PRKCSH BICRA FEM1C JOSD2 AURKB PNPLA2 MBD3 MIB2 SMIM29 TCF7L1 NEURL1 FANCA PPP1R12C HSPBP1
PWWP2B ARHGDIA CCDC85B TMEM259 MZF1 NOP53 ETF1 JUNB ABCB1 TRABD TRIM28 ZBTB7A NFIC HMG20B PDLIM7 LYPLA2 DHRS3 FASN HOOK1 DDOST EIF4EBP1 MLF2 SRRM2 ZNF524 NAT14
ATP5F1D BCL3 PEX14 MAZ MKNK2 TLE5 CTDSP2 RBM42 UBALD1 PPDPF CIC SNRNP70 FKBP8 FSCN1 SPHK2 GIPC1 FOS DDR2 AGRN KLF2 LCOR LRCH4 TNK2 SERPINB8 MRTFA
CHD6 TRAF3 ARMC5 ZNF428 GRINA ZFTRAF1 GPR137 R3HDM4 TOMM40 LTBP4 SREBF1 ASPSCR1 ZNF703 GADD45B PTPRF MRPS7 PABPN1 MYC FBRSL1 ARID3A MARCKSL1 NAPSA BCL9L CSTB POLD2
RARA MXD4 IRF2BPL CDKN1A KIAA2013 CEBPB RABAC1 SLC7A5 DPYSL2 OTUB1 ZNF219 SLC2A4RG SBNO2 ISG15 HYAL1 DPM2 LMNA TINAGL1 SCAF1 PPP1R16A CIAO3 RAB43 HES6 CDC25B POLR1G
ZBTB7B TMUB1 SLC75A1 IER2 PIAS4 ZNF446 EXOSC4 HCFC1R1 CEBPD TNFRSF12A BBC3 AHDC1 H1-10 ZBTB45 SETD1A CRTC1 MED16 KHSRP LENG8 FIZ1 MIDN CKB VPS28 INF2 MDK
ZFHX3 STK11 RNASE12 ZFP36L1 FTL REPIN1 FASTK CCDC106 SYMPK USF2 RAB40C PDPK1 CREBBP POLR1B ARID1A RPS15 ZBTB17 RFX1 BSG ANTKMT GRK2 REX1BD CST3 TSC22D4 PRR12
SSBP4 NME3 STUB1 CDK2AP2 SAC3D1 MXD3 SMOX BCAT2 KMT2B FCGRT TBL3 CXXC5 OGFR ID3 PRKD2 COL18A1 SF3A2 IFI6 EPRS1 CNOT3 PLD3 CEBPA FBXL19 PALM JUP
MYH9 S100A6 PTDSS2 SIGIRR CDK10 CDC42EP1 GGA1 LRFN4 RASSF7 CTXN1 ZNF692 RHPN1 WIZ IQSEC1 AKT1 GNB2 ACTB ATN1 TMEM160 GAA NDRG1 ISOC2 POLRMT REXO1 NPDC1
AKAP13 GSK3A GRAMD1A IRF3 DAPK3 COL1A1 CAPN1 STARD10 MEPCE MICALL2 FBRS PYCR1 RFNG RHOB PGF EHMT2 BCL2L1 RNF126 SRMS YJU2B WDR18 PATZ1 SLC25A10 CELSR1 SHARPIN
BCL6 ZNF205 B3GAT3 INTS1 NECTIN2 KDM4B RNPEPL1 NELFB SCARB1 ZFP36 MT2A ZMIZ2 BRD2 ZFP36L2 POLD4 TPGS1 BTG2 DMWD FOXO3 MAP2K2 MRPL12 ZC3H3
